Organism: Homo sapiens
Source: ChEA3 tissue library, pancreas
Content: genes co-expressed with the factor in samples of this tissue

Co-expressed genes (300):
ZNF891, ZNF665, ZNF383, HYKK, MRPS17P1, NANOG, RP11-111M22.2, TCF23, AP4S1, PAAF1, TSPAN10, KCTD19, LRRC57, ZNF557, SAG, ZBTB8A, ZBTB8B, PDE6A, ZNF556, TSEN2, CRX, CYP1A2, CFAP97D1, C2orf92, PCBD2,
ZNF26, ZNF70, TMEM116, SLC52A1, ZNF713, PPP5D1P, KIF6, KCNG4, ATP1A4, NPFFR1, GPALPP1, ZNF793, IDO2, AC073065.3, MORN3, ZNF101, CA5A, ZNF347, PSPN, TMEM266, ARSG, ZNF674, FCAR, CYP4F8, OR7D2,
CCL16, MAS1, ZNF765, CEACAM22P, OPHN1, CCDC30, CFAP74, ZNF506, ABHD1, SFXN2, DRC8, HAMP, NMNAT1, PLEKHD1, RPS6KA5, CRYBB2P1, MYCBPAP, PCDHGA6, TMEM192, TCEANC2, ZNF19, PINLYP, FAM221A, ADGRD2, RP11-286N22.8,
EFCAB11, HERC2P8, ZNF490, ZNF273, TAF8, ZNF382, C4orf36, XPNPEP3, CCDC122, HERC2P5, FAM227A, TRIM73, C5AR2, IGHVII-30-43, SPATA17, SLC36A2, RP11-153I24.5, CTC-281F24.3, ZNF791, DRAXIN, METTL6, AC156455.2, RNFT2, HINFP, TRMT9B,
DNAAF1, ZNF829, XKR9, SEPTIN7P2, ZC3H8, SLC1A6, PCDHGA8, RYR3, ODF2L, AGO3, RPLP0P2, MOBP, CTD-2521M24.4, BCAS4, PTCHD1, ASPA, LRRC2, NUBPL, RP11-307A17.2, SLC60A2, GK5, LRRC74B, PXMP4, DFFB, USP8,
LYPD5, CNKSR3, ZNF426, RNF115, NPAP1, RPP14, CATSPERG, ZNF419, DLEU1, NEK5, GYG2P1, DMAC2L, ZBTB25, ZNF283, SCAI, HLA-DQA1, AMD1P4, SLC35E3, C12orf76, ASB3, YAF2, SLC51A, GLB1L3, ASB18, RAD51D,
SPATA33, POU5F2, IL12RB1, GABPB2, ZNF814, MPV17L, POU5F1B, IFT38, STRC, SPRYD4, ZNF8, ZNF788P, C5orf63, GTF2IRD2, CHST12, METTL2B, SLC13A4, MEIOC, CFAP107, AC110926.4, GLIPR1L2, LINC02210, TMEM212, ZNF585A, ADIPOQ,
MTO1, CATSPER2, TVP23C, ZNF716, XKR4, CA5B, ZNF529, LCLAT1, L2HGDH, GSG1, RP11-386I23.1, YWHAQP5, GSTO2, COLEC12, ORC4, TIGD1, CTCFL, PLA2G2C, GPR37L1, LRIG2, RP11-551L14.4, KLHL33, SRARP, TMEM78, PRSS40A,
SLC5A5, RP11-809N15.3, ZNF7, EFCAB6, CCDC27, SYNPO2L, SLC25A16, SFT2D2, ZC3H12D, ZNF37BP, RP11-586D19.1, SLC2A11, SLC25A45, ZNF675, HELB, ZNF554, PDZD7, ZNF280D, CYSLTR1, GTF2IP7, USHBP1, MDM4, AC004813.1, WDR93, YIPF4,
LGSN, ZNF774, COL28A1, TTC16, CSPG4P12, CORIN, EFHC1, ACBD7, ZNF345, GPR82, TNFRSF9, SCAND2P, ZSCAN5A, MYO15A, GPR155, GRM6, TMEM45A, SLC24A4, ZNF37A, NIBAN3, CACNB4, AF111168.1, NOPCHAP1, PUS7L, DAND5,
FRK, KPNA5, INPP5B, ADRA1A, NPHP1, MYLK3, RILPL1, ADAM29, RP11-583F2.1, STAC2, FBXW10, CIMIP5, RHBG, XKR5, BORCS8, PIGL, CICP27, IZUMO2, ZNF225, LDHAL6CP, RPAP2, SPN, ZNF835, TRPV3, WDPCP,
SPATA21, C1orf167, WNT9B, PCDHB1, SGK3, ACSF3, ZNF766, ZNF660, LRTOMT, ZDHHC15, TMC2, ZNF843, DCDC1, HTN1, ZBTB3, FAM241A, ACSM2B, FBXW12, RPL23AP82, MORC4, DDHD1, ZNF169, ATP6V0A2, SIGLEC8, MGAT4C

Transcription factor: ZNF527 (zinc finger protein 527)
